Organism: Candida albicans SC5314
Source: Gene Ontology annotations
Aspect: biological process
Evidence codes: IBA biological aspect of ancestor; IEA electronic annotation

Genes annotated directly (6):
- PHR2 (1,3-beta-glucanosyltransferase): acts upstream of or within, IEA | involved in, IBA
- GSC1 (1,3-beta-glucan synthase): acts upstream of or within, IEA
- PHR3 (1,3-beta-glucanosyltransferase): involved in, IBA
- PHR1 (Phr1p): involved in, IBA
- PGA5 (1,3-beta-glucanosyltransferase): involved in, IBA
- PGA4 (1,3-beta-glucanosyltransferase): acts upstream of or within, IEA | involved in, IBA

GO term: fungal-type cell wall (1->3)-beta-D-glucan biosynthetic process
The chemical reactions and pathways resulting in the formation of (1->3)-beta-D-glucans, compounds composed of glucose residues linked by (1->3)-beta-D-glucosidic bonds, found in fungal cell walls.
Identifier: GO:0071970
Synonyms: fungal-type cell wall 1,3-beta-D-glucan biosynthetic process; fungal-type cell wall 1,3-beta-glucan anabolism; fungal-type cell wall 1,3-beta-glucan biosynthesis; fungal-type cell wall 1,3-beta-glucan formation; fungal-type cell wall 1,3-beta-glucan synthesis; fungal-type cell wall beta-1,3-glucan anabolism
Parent terms: is a cell wall (1->3)-beta-D-glucan biosynthetic process; is a fungal-type cell wall beta-glucan biosynthetic process; is a fungal-type cell wall (1->3)-beta-D-glucan metabolic process
